Organism: Homo sapiens
Source: HGNC gene groups

Mitochondrially encoded regions (18):
MT-7SDNA, MT-ATT, MT-CSB1, MT-CSB2, MT-CSB3, MT-HPR, MT-HSP1, MT-HSP2, MT-LSP, MT-OHR, MT-OLR, MT-RNR3, MT-TAS, MT-TER, MT-TFH, MT-TFL, MT-TFX, MT-TFY

Mitochondrially encoded protein coding genes (13):
- MT-ATP6 (mitochondrially encoded ATP synthase 6)
- MT-ATP8 (mitochondrially encoded ATP synthase 8)
- MT-CO1 (mitochondrially encoded cytochrome c oxidase I)
- MT-CO2 (mitochondrially encoded cytochrome c oxidase II)
- MT-CO3 (mitochondrially encoded cytochrome c oxidase III)
- MT-CYB (mitochondrially encoded cytochrome b)
- MT-ND1 (mitochondrially encoded NADH dehydrogenase 1)
- MT-ND2 (mitochondrially encoded NADH dehydrogenase 2)
- MT-ND3 (mitochondrially encoded NADH dehydrogenase 3)
- MT-ND4 (mitochondrially encoded NADH dehydrogenase 4)
- MT-ND4L (mitochondrially encoded NADH 4L dehydrogenase)
- MT-ND5 (mitochondrially encoded NADH dehydrogenase 5)
- MT-ND6 (mitochondrially encoded NADH dehydrogenase 6)

Mitochondrially encoded RNAs (25):
MT-TG, MT-LIPCAR, MT-TV, MT-TE, MT-TL1, MT-TH, MT-TY, MT-TS1, MT-TN, MT-TF, MT-TI, MT-RNR2, MT-TC, MT-TK, MT-RNR1, MT-TR, MT-TD, MT-TQ, MT-TS2, MT-TT, MT-TM, MT-TW, MT-TP, MT-TL2, MT-TA

Gene group: Mitochondrial genome (MT-)
References: PMID:7219534.
Identifier: HGNC group 1972
Child terms with annotated genes: Mitochondrially encoded regions (18); Mitochondrially encoded protein coding genes (13); Mitochondrially encoded RNAs (25)
